Organism: Danio rerio
Source: FishEnrichr library GO Biological Process GeneRIF
Set type: genes linked to the term through PubMed papers that mention both

Genes (11):
- cxcl12a (C-X-C motif chemokine ligand 12a)
- cxcr4b (C-X-C motif chemokine receptor 4b)
- dmrta2 (DMRT like family A2)
- dnaaf4 (dynein axonemal assembly factor 4)
- hes1 (hes family bHLH transcription factor 1)
- htt (huntingtin)
- lye (lymphocyte antigen-6, epidermis)
- mir34b (microRNA 34b)
- neurog1 (neurogenin 1)
- rln1 (relaxin 1)
- sox10 (SRY-box transcription factor 10)

Gene set: olfactory placode development (GO:0071698)
